Organism: Rattus norvegicus
Source: Rat Genome Database disease ontology annotations
Evidence codes: ISO sequence orthology

Genes annotated directly (1):
- Mapt (microtubule-associated protein tau): ISO from CTD; ISO from ClinVar PMID:10202939 | susceptibility, ISO from OMIM

Disease: Progressive Supranuclear Palsy Atypical
Identifier: DOID:9008534
Synonyms: Atypical PSP; Parkinson-Dementia Syndrome
Parent terms: is a Parkinson's disease; is a progressive supranuclear palsy
